Cell type: Inhibitory neuron, Prefrontal cortex
Species: Mus musculus
Database: CellMarker 2.0
Cell Ontology: CL:0008029
Papers: Cell type-specific transcriptional programs in mouse prefrontal cortex during adolescence and addiction. Nature communications 2019 (PMID 31519873) | Epigenetic regulation of neuronal cell specification inferred with single cell "Omics" data. Computational and structural biotechnology journal 2020 (PMID 32368329)
Tissue: Prefrontal cortex
Condition: normal

Marker genes (1):
- Gad2 (glutamic acid decarboxylase 2): experiment (PMID 31519873, 32368329)
